Gene set: Granulocyte count
Species: Homo sapiens
Database: Enrichr library DisGeNET
Set type: genes associated with a disease
Resource: https://www.disgenet.org

Genes (80):
- MARCHF7
- ACKR1 (atypical chemokine receptor 1 (Duffy blood group))
- ACKR2 (atypical chemokine receptor 2)
- ACVR1B (activin A receptor type 1B)
- AHI1 (Abelson helper integration site 1)
- ARHGAP23 (Rho GTPase activating protein 23)
- ARK2N (arkadia (RNF111) N-terminal like PKA signaling regulator 2N)
- ATXN1 (ataxin 1)
- AZIN1 (antizyme inhibitor 1)
- BCL2L13 (BCL2 like 13)
- C11orf65 (chromosome 11 open reading frame 65)
- CA11 (carbonic anhydrase 11 (inactive))
- CCDC125 (coiled-coil domain containing 125)
- CCDC26 (CCDC26 long non-coding RNA)
- CD300LF (CD300 molecule like family member f)
- CDK6 (cyclin dependent kinase 6)
- CHD7 (chromodomain helicase DNA binding protein 7)
- CHSY1 (chondroitin sulfate synthase 1)
- CNN2 (calponin 2)
- COQ8A (coenzyme Q8A)
- CREB5 (cAMP responsive element binding protein 5)
- CSF3R (colony stimulating factor 3 receptor)
- CXCR2 (C-X-C motif chemokine receptor 2)
- DOCK8 (dedicator of cytokinesis 8)
- EHD4 (EH domain containing 4)
- EML6 (EMAP like 6)
- FADS1 (fatty acid desaturase 1)
- FLT3 (fms related receptor tyrosine kinase 3)
- FUT2BP (fucosyltransferase 2B, pseudogene)
- GC (GC vitamin D binding protein)
- GCKR (glucokinase regulator)
- GFI1B (growth factor independent 1B transcriptional repressor)
- GLCCI1 (glucocorticoid induced 1)
- HECTD4 (HECT domain E3 ubiquitin protein ligase 4)
- HNF4A (hepatocyte nuclear factor 4 alpha)
- IFITM2 (interferon induced transmembrane protein 2)
- IRF8 (interferon regulatory factor 8)
- JAML (junction adhesion molecule like)
- JAZF1-AS1 (JAZF1 antisense RNA 1)
- JMJD1C (jumonji domain containing 1C)
- KIF9-AS1 (KIF9 antisense RNA 1)
- LEPR (leptin receptor)
- MAML1 (mastermind like transcriptional coactivator 1)
- MAPK4 (mitogen-activated protein kinase 4)
- MAST2 (microtubule associated serine/threonine kinase 2)
- MIR3936HG (MIR3936 host gene)
- MPO (myeloperoxidase)
- MYO1G (myosin IG)
- NAA38 (N-alpha-acetyltransferase 38, NatC auxiliary subunit)
- NDFIP1 (Nedd4 family interacting protein 1)
- NLRP3 (NLR family pyrin domain containing 3)
- NOSTRIN (nitric oxide synthase trafficking)
- NOXRED1 (NADP dependent oxidoreductase domain containing 1)
- NPC1 (NPC intracellular cholesterol transporter 1)
- PCGF3 (polycomb group ring finger 3)
- PIGL (phosphatidylinositol glycan anchor biosynthesis class L)
- PLAUR (plasminogen activator, urokinase receptor)
- PNKD (PNKD metallo-beta-lactamase domain containing)
- PRTFDC1 (phosphoribosyl transferase domain containing 1)
- PTPN22 (protein tyrosine phosphatase non-receptor type 22)
- RAB37 (RAB37, member RAS oncogene family)
- RASA2 (RAS p21 protein activator 2)
- RBPMS (RNA binding protein, mRNA processing factor)
- RCBTB1 (RCC1 and BTB domain containing protein 1)
- RIN3 (Ras and Rab interactor 3)
- SH2B3 (SH2B adaptor protein 3)
- SLC12A7 (solute carrier family 12 member 7)
- SLC22A4 (solute carrier family 22 member 4)
- STXBP6 (syntaxin binding protein 6)
- TADA2B (transcriptional adaptor 2B)
- TBC1D8 (TBC1 domain family member 8)
- TERT (telomerase reverse transcriptase)
- THADA (THADA armadillo repeat containing)
- TNFRSF10C (TNF receptor superfamily member 10c)
- TNS3 (tensin 3)
- TRAP1 (TNF receptor associated protein 1)
- USP50 (ubiquitin specific peptidase 50)
- VMP1 (vacuole membrane protein 1)
- ZBTB16 (zinc finger and BTB domain containing 16)
- ZMIZ1 (zinc finger MIZ-type containing 1)
